# Telangiectasis

Organism: Homo sapiens
Source: DisGeNET, all sources
Class: Finding

Score 0.3 or more (1):
- ACVRL1 (activin A receptor like type 1)

Score 0.1 to 0.3 (38):
- SMAD4 (SMAD family member 4)
- ACTA2 (actin alpha 2, smooth muscle)
- RERE (arginine-glutamic acid dipeptide repeats)
- ATR (ATR checkpoint kinase)
- BMP2 (bone morphogenetic protein 2)
- BMPR2 (bone morphogenetic protein receptor type 2)
- DDB2 (damage specific DNA binding protein 2)
- EPHB4 (EPH receptor B4)
- ERCC2 (ERCC excision repair 2, TFIIH core complex helicase subunit)
- ERCC6 (ERCC excision repair 6, chromatin remodeling factor)
- GABRD (gamma-aminobutyric acid type A receptor subunit delta)
- GDF2 (growth differentiation factor 2)
- HFE (homeostatic iron regulator)
- MRE11 (MRE11 double strand break repair nuclease)
- POLD1 (DNA polymerase delta 1, catalytic subunit)
- POLH (DNA polymerase eta)
- PTEN (phosphatase and tensin homolog)
- SKI (SKI proto-oncogene)
- TALDO1 (transaldolase 1)
- XPA (XPA, DNA damage recognition and repair factor)
- XPC (XPC complex subunit, DNA damage recognition and repair factor)
- KCNAB2 (potassium voltage-gated channel subfamily A regulatory beta subunit 2)
- DPM1 (dolichyl-phosphate mannosyltransferase subunit 1, catalytic)
- RECQL4 (RecQ like helicase 4)
- PIGL (phosphatidylinositol glycan anchor biosynthesis class L)
- TREX1 (three prime repair exonuclease 1)
- PGAP2 (post-GPI attachment to proteins 2)
- PIGV (phosphatidylinositol glycan anchor biosynthesis class V)
- UVSSA (UV stimulated scaffold protein A)
- RNF213 (ring finger protein 213)
- PRDM16 (PR/SET domain 16)
- PORCN (porcupine O-acyltransferase)
- CCM2 (CCM2 scaffold protein)
- PIGO (phosphatidylinositol glycan anchor biosynthesis class O)
- PIGY (phosphatidylinositol glycan anchor biosynthesis class Y)
- PGAP3 (post-GPI attachment to proteins phospholipase 3)
- PIGW (phosphatidylinositol glycan anchor biosynthesis class W)
- STING1 (stimulator of interferon response cGAMP interactor 1)

Score below 0.1, mostly text-mined (4):
- ENG (endoglin)
- ATM (ATM serine/threonine kinase)
- F8 (coagulation factor VIII)
- SOX18 (SRY-box transcription factor 18)

UMLS: C0039446
